adult body morphology variant
Caenorhabditis elegans, WormBase phenotype annotations

Any variation in the overall structure or appearance of the animal after it has completed progression through the larval stages compared to control animals.

Identifier: WBPhenotype:0000036
Parent terms: is a body morphology variant; is a developmental morphology variant

Genes whose perturbation gives this phenotype (3):
- noca-1 (Non-centrosomal microtubule array protein 1): (allele) WBPaper00048540
- gip-2 (Gamma-tubulin interacting protein 2): (allele) WBPaper00048540
- ptrn-1 (Patronin (microtubule-binding protein) homolog): (allele) WBPaper00048540
